# regulation of vesicle-mediated transport (GO:0060627)

Organism: Drosophila melanogaster
Source: FlyEnrichr library GO Biological Process 2018
Set type: genes annotated to a Gene Ontology biological process

Genes (33):
AP-2alpha, ArfGAP1, Arl1, BicD, gish, Gos28, l(2)gd1, l(2)gl, mgl, Nak, nsl1, Pi3K59F, Rab10, Rab21, Rab26, Rab3, Rab4, Rab5, Rab8, RabX4, Rbsn-5, Rint1, scrib, Slh, Snap29,
sp3, step, stmA, stnB, Synd, Tomosyn, vap, wash
